Organism: Homo sapiens
Source: GenCC gene-disease validity submissions

Genes (5):
- MT-CO1 (mitochondrially encoded cytochrome c oxidase I): supportive (mitochondrial, Orphanet) PMID:20301607
- MT-RNR1 (mitochondrially encoded 12S RNA): supportive (mitochondrial, Orphanet) PMID:20301607 PMID:24148127
- MT-TH (mitochondrially encoded tRNA histidine): supportive (mitochondrial, Orphanet) PMID:21931169
- MT-TS1 (mitochondrially encoded tRNA serine 1 (UCN)): supportive (mitochondrial, Orphanet) PMID:20301607 PMID:24148127
- POU3F4 (POU class 3 homeobox 4): supportive (mitochondrial, Orphanet) PMID:19930154

Disease: mitochondrial non-syndromic sensorineural hearing loss
Identifier: MONDO:0010779
